# TBP (TATA-box binding protein)

Organism: Homo sapiens
Source: ChIP-Atlas target genes
Method: ChIP-seq peaks within 1 kb of the transcription start site, averaged over public experiments; at most 1,000 genes are listed

Genes ranked by mean peak score (1000):
NDUFS7, RAB11A, POLG, LTA4H, ZNF839, PRMT5, SACM1L, ILF2, PLEKHG2, SMARCC2, SRSF7, METTL26, CFAP418, KNL1, BCAR3, FBXO31, HSPA6, DCT, PPP6R3, LUC7L2, NCOA7, RPS26, FMC1-LUC7L2, FMC1, RPS29,
SLC3A2, GSTA4, HSP90AB1, B4GAT1, PRDX1, EEF1A1, H4C8, TUBB4B, POLR3E, ITPR1, TRAF7, RPS27, CALM1, RPLP0, H3-3B, ZNFX1, H2AX, TIA1, TMEM259, GADD45B, EIF4A2, MRPS18B, FUS, DPP9, BTG1,
MED16, SRSF3, NXF1, DDX5, RPL12, LRSAM1, H4C11, IER5, SFPQ, H4C12, ZBTB37, ARL15, ATF4, H4C15, H4C14, CALM2, AMD1, HEXIM1, NUFIP2, CYCS, PBLD, HNRNPH3, LASP1, SRSF2, MFSD11,
ZBTB4, POLR2A, WDR74, RPLP1, PARP2, CSKMT, C11orf98, IFRD1, RPS6, HSPA1B, RPS12, CCDC107, UBC, RPL28, RPL10, NPM1, SHF, JPT1, RPS20, RPL3, PPEF1, ATF3, NASP, RPS2, WBP4,
ELF1, ANP32E, MCU, BRD2, PABPC1, INTS6, TUBA1C, HNRNPAB, HMGN4, RPL11, RCC1, H2AC19, H2AC18, CDC25C, ARL6IP1, EIF1, HNRNPH1, OAZ1, PPP1R15A, SIRT4, FAM53C, AZIN1, RPL31, EEF2, RPSA,
SLC27A4, FTL, TTI2, H2AZ1, CALR, RPS5, HERPUD1, H2BC17, H2AC17, ANG, LRP6, CTNNB1, H2BC12, H2AC12, SUGP1, MAU2, H4C3, H2BC11, H2AC11, RPS28, NDUFA7, H2BC26, H2AC25, G3BP1, SLC1A5,
PACSIN2, RPL10A, TMBIM6, RPL22L1, HSPA1L, HSPA1A, RNASE4, PPIA, ID2, POLR3D, KLHL27, H2BC4, H2AC6, HNRNPA2B1, CBX3, RPS3, NET1, MAT2A, TANK, RPL18A, UBE2S, POLDIP3, EIF4G2, CIRBP, C19orf48P,
TOB1, TSC1, GFI1B, H2BC8, H2AC8, CITED2, PLAG1, CHCHD7, ACTB, SDE2, ALOXE3, RPL13A, IER5L, RHOB, CSRNP2, VPS52, RPS18, WSB1, RPS3A, TUBA1B, TCTA, RHOA, DDIT4, H1-10, MYLIP,
SRSF6, TPI1, MCL1, SEPHS2, RPL37A, ID1, SAP18, HSPA5, AFF1, BCLAF1, ZSWIM6, POLR2J3, SGK1, H4C4, RPL41, NKIRAS1, MKNK2, RPL15, TAF5, MYNN, B2M, RPS4X, SKP1, HSPA8, H1-2,
TFRC, C12orf57, BAIAP2, EIF4A1, AGPAT4, HSP90AA1, GTF2B, H2BC21, H2AC20, CCNG1, UBB, ING1, RPL23, H2AC21, APTX, MTRFR, H2BC5, DDIT3, HNRNPC, OR1F1, PNP, KDM4B, DNAJA1, SLC20A1, EIF2S2,
APLP2, CGB2, TAF1D, BKGD, EGR1, OAT, JUNB, GLUL, RNF10, CCNL1, RPL23A, FSCN1, DDX39B, RPS16, ZCWPW1, MEPCE, GDF15, GAPDH, FOS, H4C5, MTHFD2, RPL36, JUN, TNFSF9, H2BC18,
RGS2, HNRNPA1, CBX5, ARL4A, MYL6, PTMA, RPL5, TENT5C, GADD45A, DNAJB1, EHD1, NDUFAF3, DALRD3, CSNK1G3, SLC38A2, H2BC15, H2AC15, HMGA1, BSG, ATP5F1B, H4C2, ACTR3, SOD1, SACK1D, IER3,
RPL8, RPL6, P4HA1, KRT8, RSRP1, RPL7A, MED22, RPL37, CCNC, RPS8, HES1, WDR4, RABGGTB, TMSB10, FASN, TK1, NABP1, VAMP1, MOCS3, DPM1, TXNIP, RPL13, PMAIP1, DDX3X, RBMX,
RPL9, LIAS, SLC30A6, RPL29, SQSTM1, RPL38, TUFT1, EIF4A3, RND1, ARRDC3, LBH, ZNF92, ZNF124, DUSP1, RPL17-C18orf32, RPL17, ATP5MF-PTCD1, ATP5MF, EXT1, RPL24, FOSB, CRLS1, H2AC4, H3C4, DGAT1,
JUND, PLK2, SLC25A4, RPS15A, HLA-E, SOCS1, RPS10-NUDT3, RPS10, ZWILCH, RPL4, H2BC13, H2AC13, SNAI1, SRSF5, CDK13, ERRFI1, FAM135A, TECR, PCBP2, H1-4, RPS7, KDM2A, TOP1, NDRG1, WDR1,
YBX1, TUBB2A, NDUFAF1, USP42, MTF2, POR, KLF6, PIGL, INTS5, TRA2B, TOB2, RPS15, NFKBIZ, TNFRSF10D, RPS11, DNAJB4, KNTC1, RETSAT, PKM, BFAR, SLC25A16, FTH1, PAF1, PCLAF, HNRNPDL,
MYC, CCDC7, TATDN3, NSL1, RPL7, RDH10, H2BC7, H2AC7, SPTAN1, PFKFB3, PABPC4, PNRC2, PRRG2, NOSIP, RPS24, NUCLEOLIN, KRABD5, LDHA, COXFA4, RPL26, TNPO3, OGT, ARL14EP, EIF5, CITED4,
H3C1, KCTD5, ZFP36, SDC4, HMGB2, ZNF143, SOCS3, H3C15, H3C14, RPL27A, BPGM, C9orf85, ABHD17B, ALDOA, SPDYC, SLC39A10, H3C2, CDKN2AIP, NHERF1, PTP4A1, ID3, TSNAXIP1, RANBP10, GLS, PDLIM7,
CCN1, H3C13, DYNLL1, DEPP1, AHCY, ZFAND5, TAF15, KHDC4, KLF7, RBM25, HYCC1, PHF5A, ACO2, TMSB4X, KRR1, PRR13, GNAI3, DUS3L, MITD1, PIM2, PRRC2A, S100A13, H3C10, SLC25A3, PAMR1,
GNAS, STIP1, ATP5MC3, RPLP2, IMPDH2, MAFA, BCL2L13, HNRNPA0, LSM8, UQCRC2, RPL36A-HNRNPH2, RPL36A, BTK, PCNA, TIPARP, SF3B5, CHAC1, TMEM138, CYB561A3, PARK7, NEU1, SF3B3, COG4, SLC16A1, PSMD5,
PPP1R8, TBC1D22A, WDR89, HNRNPU, ENOPH1, SLC2A3, VCL, ZNF280C, HSPA4, THBS1, SPHK2, RPL18, HMGB1, TUBB3, PCF11, TNRC6B, PPDPF, RPS19, PNPLA2, ANXA2, NUP62, IL4I1, ATF5, PNRC1, NUP54,
TRA2A, PAXBP1, TMEM242, SLC19A2, DOHH, CKS2, RNF34, TAF4, SMIM30, ZC3H6, KANSL2, ENO1, HOMER1, RPL32, MYH7B, GSS, SESN2, SLX1B, SLX1A, BOLA2B, BOLA2, SOX4, IMPA1, DCAKD, OIP5,
NUSAP1, MTRNR2L8, KIAA1191, DNAJC14, CEBPA, CCDC88A, PIK3R3, SINHCAF, TAF6, CNPY4, SERTAD1, SP2, SAFB2, SAFB, ANKMY2, BZW2, SETD5, CLU, FAU, ZC3H12A, H2AC16, MBTPS2, NACA, MTRNR2L2, TPT1,
RPS27A, CLHC1, ICE2, MMADHC, H3C7, H2BC9, COPS4, WARS2, PCIF1, TRIB1, NMT1, COX5B, ZCCHC8, LRPPRC, ALAS1, PITRM1, TPM3, THAP5, DNAJB9, JMJD1C, S100A1, RPL35, ARPC5L, COA6, ATAD2,
H1-3, SRSF1, TSPYL2, BOLA2-SMG1P6, HBS1L, MRPL1, ACSL3, EEF1G, MARCHF7, PTCD3, POLR1A, RND3, SUB1, BMS1, NSRP1, TMEM69, GINS4, GTF2A1, SIRT1, GPBP1L1, MAD2L1BP, ARF4, ZSCAN31, SLIT2, MT1X,
PTDSS1, MTERF3, EEF1AKMT4-ECE2, EEF1AKMT4, ALG3, TBCCD1, RINT1, H2AJ, NFKBIA, CETN3, HMGCS1, UBAP2, WDR47, HEATR5A, DDX50, ODC1, AP3S1, PPP1CC, TNPO1, AZIN2, HEXIM2, GSTP1, SLC25A5, RPL19, SLBP,
SETD1B, SELENOT, PHRF1, FAM117A, ZNF280A, SMG8, RNF19B, TSC22D1, CDKN1A, PSMD8, GTPBP2, NOP58, CCT2, POLR1H, PLK3, CFL1, PSAP, BRIX1, ELF3, POTEE, RPS13, TCP1, MRPL18, CDK1, CD81,
PANK1, DNAJC25-GNG10, DNAJC25, DYNLL2, DCAF8, ANAPC5, ERN1, RAB11FIP1, MACO1, RFWD3, RPL21, KMT2E, RPS23, ATP6AP1L, KITLG, RPL27, PTCD2, MRPS27, ALDH16A1, MED17, ANO10, CEBPB, FABP5, PIN4, GADD45G,
TRIM25, NOCT, RBM14-RBM4, RBM14, TOMM7, ELP3, RFX1, ZFP36L1, KRT18, C12orf43, NOL11, TUT1, CCT7, NPL, SFT2D3, TXN, SERPINB9, CABYR, RASD1, CCN2, MRPL39, RPL34, TLE4, SAR1B, H2BC14,
H2AC14, RPL14, CTDSP2, PCDH10, SNRPB, ZNF595, UBE2A, TRNP1, MNAT1, ABHD5, MPDU1, LOC100996842, WDCP, FAM43A, SDHC, EMSY, PRMT1, SUGCT, MPLKIP, NME1-NME2, NME1, BICRAL, DCP1A, DDX19B, AARS1,
ATXN7L2, KDM5C, UTP11, MTREX, DHX29, LRPAP1, G3BP2, RACK1, ADM, TMEM68, TGS1, SMIM24, CDC37L1, UGP2, GPX1, PEX3, ADAT2, ZNF714, ZNF254, RPS14, TBCC, ZKSCAN5, NRL, MAP1LC3B, IMP3,
SF3B1, SMU1, TBPL1, PPP4R3A, TOMM70, LNP1, MYL12A, NOL7, CDK12, CENPC, TOMM6, TRAPPC4, SLC7A5, RPS25, CSRP2, MED1, TRIM28, ZNF622, WDR70, HPS3, GTF2H3, EIF2B1, AQR, PRDX2, CFAP20,
CLNS1A, XBP1, KDM4A, SLC7A11, TAF12, DHPS, LARP4, NOTCH2NLA, RTL10, GNB1L, AAR2, ZNF675, MRPS10, CDC6, PRADC1, RPL39, UAP1, ZBTB45, TMA16, THADA, KCTD9, CDCA2, SYNPO2, H2BC3, HEXB,
POLR2B, TAGLN2, COMMD1, CPEB4, ASH1L, RRP15, LRIF1, TM7SF2, EFNB1, CLTC, STK17B, ZSWIM3, XPO5, POLH, ACOT8, MRPS16, NOA1, E2F3, METTL18, FIRRM, IPO7, SEC31A, ZCCHC10, TMEM18, WDPCP,
MDH1, ALDOC, PSMA5, GCH1, TENT5B, H2BC10, DUSP5, TRMT10C, POLR2J2, TAF4B, NOP53, EIF1B, ETS2, ZNF207, BAMBI, GPATCH3, DRC9, PPIF, TMPO, PHB2, MTRF1L, SUCO, TRIP4, CCT4, IST1,
EIF3E, ST7L, CAPZA1, BCL2L11, PDIA3, SF1, NDUFB1, CPSF2, ZNF2, CLTA, FAM149B1, ECD, ZC3HC1, LOC389831, MXD1, ASXL1, H4C9, KDM1A, GPX4, OSBPL9, H3C11, WRAP53, TP53, RPL36AL, MGAT2,
GAN, UBE3B, LEMD3, CGB1, RELB, NOTCH2NLC, YWHAQ, HSPB1, AKIRIN2, PBRM1, GNL3, TPD52L2, EYA1, UBN2, TMEM183A, MAML1, ZNF512, RPL35A, FOXJ3, UHRF2, GOSR1, CORO1C, SOD2, SEC61G, REV3L,
PA2G4, EIF3A, FOSL1, HES6, ADAMTS1, CHEK1, NCOA3, TMEM209, DNAJB11, RPL22, CCDC59, INTS12, GSTCD, SDCBP, CKB, AKR1C1, HAPSTR1, DNAJC9, PRR12, BTG2, CSDE1, AARS2, NIP7, COG8, LRRC37A3,
ABCD4, PUM1, ZNF414, STC2, POLR2J, STMN1, CD55, RTN4, TXNRD1, NRIP3, C11orf65, TPCN1, DRC10, GPHRB, THAP9, PSMA2, MRPL32, ZC3HAV1, RIDA, POP1, PDCD7, SAV1, USP53, ZNF564, KAT6A,
TSPAN4, CTSC, POLR2C, KPNA2, STYXL1, WDR75, TIMM17A, ZCCHC17, SNRNP40, RABGEF1, VPS25, POLR2L, UGDH, DBR1, LRCH4, FBXO24, H2BC6, NUTM2E, INSIG1, KLHL20, ZNF253, ZFP36L2, RRM2, PTPN1, RPUSD4
